Gemignani syndrome
Homo sapiens, Enrichr library Rare Diseases AutoRIF Gene Lists

Set type: genes associated with a disease
Resource: https://amp.pharm.mssm.edu/geneshot/

Genes (12):
BAP1, BRCA1, BRCA2, CD4, GSTM1, HLA-B, NAT2, PRKN, SDK1, SFN, TP53, XRCC3
